Gene set: GAS7
Species: Homo sapiens
Database: Harmonizome dataset Pathway Commons Protein-Protein Interactions
Description: growth arrest-specific 7. Growth arrest-specific 7 is expressed primarily in terminally differentiated brain cells and predominantly in mature cerebellar Purkinje neurons. GAS7 plays a putative role in neuronal development. Several transcript variants encoding proteins which vary in the N-terminus have been described. [provided by RefSeq, Jul 2008] (NCBI Entrez Gene Database, 8522)
Link: http://www.ncbi.nlm.nih.gov/gene/8522
Set type: interacting protein
Association: protein-protein associations from low-throughput or high-throughput protein-protein interaction data
Measurement: association by data aggregation

Genes (49):
- ABI1 (abl interactor 1)
- ACTA1 (actin alpha 1, skeletal muscle)
- APBB1 (amyloid beta precursor protein binding family B member 1)
- APBB1IP (amyloid beta precursor protein binding family B member 1 interacting protein)
- ARID1A (AT-rich interaction domain 1A)
- ATXN1L (ataxin 1 like)
- BECN1 (beclin 1)
- CBFB (core-binding factor subunit beta)
- CCT2 (chaperonin containing TCP1 subunit 2)
- CCT4 (chaperonin containing TCP1 subunit 4)
- CCT7 (chaperonin containing TCP1 subunit 7)
- CEP164 (centrosomal protein 164)
- CREB3L2 (cAMP responsive element binding protein 3 like 2)
- CYFIP1 (cytoplasmic FMR1 interacting protein 1)
- CYFIP2 (cytoplasmic FMR1 interacting protein 2)
- DIAPH1 (diaphanous related formin 1)
- FMNL1 (formin like 1)
- GAPDH (glyceraldehyde-3-phosphate dehydrogenase)
- HNRNPU (heterogeneous nuclear ribonucleoprotein U)
- ITCH (itchy E3 ubiquitin protein ligase)
- KHDRBS1 (KH RNA binding domain containing, signal transduction associated 1)
- MYBPC2 (myosin binding protein C2)
- NCKAP1 (NCK associated protein 1)
- NCKAP1L (NCK associated protein 1 like)
- NEDD4 (NEDD4 E3 ubiquitin protein ligase)
- PACSIN1 (protein kinase C and casein kinase substrate in neurons 1)
- PIN1 (peptidylprolyl cis/trans isomerase, NIMA-interacting 1)
- PLEKHA5 (pleckstrin homology domain containing A5)
- PQBP1 (polyglutamine binding protein 1)
- PRPF40A (pre-mRNA processing factor 40A)
- RPLP0 (ribosomal protein lateral stalk subunit P0)
- SF1 (splicing factor 1)
- SF3A1 (splicing factor 3a subunit 1)
- SF3A2 (splicing factor 3a subunit 2)
- SF3A3 (splicing factor 3a subunit 3)
- SF3B1 (splicing factor 3b subunit 1)
- SF3B2 (splicing factor 3b subunit 2)
- SF3B3 (splicing factor 3b subunit 3)
- SF3B4 (splicing factor 3b subunit 4)
- SFPQ (splicing factor proline and glutamine rich)
- SMARCC1 (SWI/SNF related BAF chromatin remodeling complex subunit C1)
- SMARCC2 (SWI/SNF related BAF chromatin remodeling complex subunit C2)
- SMARCE1 (SWI/SNF related BAF chromatin remodeling complex subunit E1)
- SMURF1 (SMAD specific E3 ubiquitin protein ligase 1)
- TCERG1 (transcription elongation regulator 1)
- WAS (WASP actin nucleation promoting factor)
- WASF2 (WASP family member 2)
- WBP4 (WW domain binding protein 4)
- WWOX (WW domain containing oxidoreductase)
